GO term: regulation of integrin-mediated signaling pathway
Species: Mus musculus
Database: Gene Ontology annotations
Description: Any process that modulates the frequency, rate or extent of integrin-mediated signaling pathway.
Identifier: GO:2001044
Synonyms: regulation of integrin-mediated signalling pathway
Parent terms: is a regulation of signal transduction
Regulates: regulates integrin-mediated signaling pathway
Child terms with annotated genes: negative regulation of integrin-mediated signaling pathway (4); positive regulation of integrin-mediated signaling pathway (15)
Aspect: biological process
Evidence codes: IBA biological aspect of ancestor; IDA direct assay; IEA electronic annotation; IMP mutant phenotype; ISO sequence orthology; ISS sequence or structural similarity

Genes annotated directly (6):
- Cd177 (CD177 antigen): involved in, IBA; ISO
- Itgb1bp1 (integrin beta 1 binding protein 1): involved in, IDA PMID:17654484; IMP PMID:18227284
- Lypd10 (Ly6/PLAUR domain containing 10): involved in, ISO
- Lypd11 (Ly6/PLAUR domain containing 11): involved in, ISO
- Plau (plasminogen activator, urokinase): involved in, IEA; ISO
- Timp1 (tissue inhibitor of metalloproteinase 1): involved in, ISS; IEA; ISO

Further genes annotated to more specific terms (19):
Vtn, Flna, Emp2, Phactr4, Ctnna1, Lama2, Loxl3, Pcsk5, Lama1, Nid1, Lims2, Lamc1, Slc2a10, Lamb1, Lamb2, Lims1, Cd63, Serpine1, Dab2
